histone H3K56 methyltransferase activity
Rattus norvegicus, Gene Ontology annotations

Catalysis of the reaction: S-adenosyl-L-methionine + histone H3 L-lysine (position 56) = S-adenosyl-L-homocysteine + histone H3 N6-methyl-L-lysine (position 56). This reaction is the addition of a methyl group to the lysine residue at position 56 of the histone H3 protein.

Identifier: GO:0140759
Synonyms: histone H3K56 methylase activity; histone lysine N-methyltransferase activity (H3-K56 specific); histone methyltransferase activity (H3-K56 specific); histone-H3K56 methyltransferase activity
Parent terms: is a protein-lysine N-methyltransferase activity; is a histone H3 methyltransferase activity
Aspect: molecular function
Evidence codes: ISO sequence orthology

Genes annotated directly (1):
- Ehmt2 (euchromatic histone lysine methyltransferase 2): enables, ISO
